serine family amino acid metabolic process
Homo sapiens, Harmonizome dataset GO Biological Process Annotations

The chemical reactions and pathways involving amino acids of the serine family, comprising cysteine, glycine, homoserine, selenocysteine and serine. (Gene Ontology, GO_0009069)

Link: http://amigo.geneontology.org/amigo/term/GO:0009069
Set type: biological process
Association: gene-biological process associations from curated gene annotations
Measurement: association by literature curation

Genes (29):
AGXT AGXT2 AMT BAAT CDO1 CTH DAO DHFR DHFR2 DMGDH GART GCAT GCLC GCLM GCSH GGT1 GLDC GLYAT NFS1 PHGDH PSAT1 PSPH SDS SDSL SEPHS2
SHMT1 SHMT2 SRR THNSL2
